Organism: Bos taurus
Source: Gene Ontology annotations
Aspect: biological process
Evidence codes: IBA biological aspect of ancestor; IEA electronic annotation; ISS sequence or structural similarity

Genes annotated directly (7):
- A0A3Q1MI16: involved in, IBA
- MAF (MAF bZIP transcription factor): involved in, IBA
- NF2 (NF2, moesin-ezrin-radixin like (MERLIN) tumor suppressor): involved in, IEA
- PITX3 (paired like homeodomain 3): involved in, IEA
- PLA2G16 (phospholipase A2, group XVI): involved in, IBA
- SIX3 (SIX homeobox 3): involved in, IEA
- TDRD7 (tudor domain containing 7): involved in, ISS; IBA; IEA

Further genes annotated to more specific terms (5):
ATF4, BFSP1, PROX1, PROX2, TMOD1

GO term: lens fiber cell differentiation
The process in which a relatively unspecialized cell acquires specialized features of a lens fiber cell, any of the elongated, tightly packed cells that make up the bulk of the mature lens in the camera-type eye. The cytoplasm of a lens fiber cell is devoid of most intracellular organelles including the cell nucleus, and contains primarily crystallins, a group of water-soluble proteins expressed in vary large quantities.
Identifier: GO:0070306
Synonyms: lens fibre cell differentiation
Parent terms: is a epithelial cell differentiation; part of lens development in camera-type eye
Child terms with annotated genes: lens fiber cell development (5)
